# Quercetagetin

Organism: Homo sapiens
Source: DSigDB
Evidence: kinase inhibitor profiling, MRC panel

Targets (36):
- AKT2 (AKT serine/threonine kinase 2): 1.0% of control activity at 10.00uM
- AURKB (aurora kinase B): 8.0% of control activity at 10.00uM
- BRSK1 (BR serine/threonine kinase 1): 7.0% of control activity at 10.00uM
- BRSK2 (BR serine/threonine kinase 2): 13.0% of control activity at 10.00uM
- CHEK2 (checkpoint kinase 2): 5.0% of control activity at 10.00uM
- CSNK2A1 (casein kinase 2 alpha 1): 7.0% of control activity at 10.00uM
- DYRK1A (dual specificity tyrosine phosphorylation regulated kinase 1A): 3.0% of control activity at 10.00uM
- DYRK2 (dual specificity tyrosine phosphorylation regulated kinase 2): 1.0% of control activity at 10.00uM
- DYRK3 (dual specificity tyrosine phosphorylation regulated kinase 3): 2.0% of control activity at 10.00uM
- FGFR1 (fibroblast growth factor receptor 1): 14.0% of control activity at 10.00uM
- FLT1 (fms related receptor tyrosine kinase 1): 7.0% of control activity at 10.00uM
- HIPK1 (homeodomain interacting protein kinase 1): 11.0% of control activity at 10.00uM
- JAK2 (Janus kinase 2): 13.0% of control activity at 10.00uM
- MAP3K7 (mitogen-activated protein kinase kinase kinase 7): 5.0% of control activity at 10.00uM
- MAPKAPK3 (MAPK activated protein kinase 3): 14.0% of control activity at 10.00uM
- MAPKAPK5 (MAPK activated protein kinase 5): 1.0% of control activity at 10.00uM
- MARK1 (microtubule affinity regulating kinase 1): 11.0% of control activity at 10.00uM
- MARK3 (microtubule affinity regulating kinase 3): 6.0% of control activity at 10.00uM
- MELK (maternal embryonic leucine zipper kinase): 9.0% of control activity at 10.00uM
- MINK1 (misshapen like kinase 1): 10.0% of control activity at 10.00uM
- MKNK1 (MAPK interacting serine/threonine kinase 1): 12.0% of control activity at 10.00uM
- NEK2 (NIMA related kinase 2): 13.0% of control activity at 10.00uM
- NUAK1 (NUAK family kinase 1): 12.0% of control activity at 10.00uM
- PHKA2 (phosphorylase kinase regulatory subunit alpha 2): 2.0% of control activity at 10.00uM
- PIM1 (Pim-1 proto-oncogene, serine/threonine kinase): 7.0% of control activity at 10.00uM
- PIM2 (Pim-2 proto-oncogene, serine/threonine kinase): 11.0% of control activity at 10.00uM
- PIM3 (Pim-3 proto-oncogene, serine/threonine kinase): 0.0% of control activity at 10.00uM
- PRKAA2 (protein kinase AMP-activated catalytic subunit alpha 2): 9.0% of control activity at 10.00uM
- PRKD1 (protein kinase D1): 15.0% of control activity at 10.00uM
- RIPK2 (receptor interacting serine/threonine kinase 2): 7.0% of control activity at 10.00uM
- RPS6KA1 (ribosomal protein S6 kinase A1): 15.0% of control activity at 10.00uM
- RPS6KA3 (ribosomal protein S6 kinase A3): 12.0% of control activity at 10.00uM
- RPS6KB1 (ribosomal protein S6 kinase B1): 14.0% of control activity at 10.00uM
- SRPK1 (SRSF protein kinase 1): 3.0% of control activity at 10.00uM
- STK3 (serine/threonine kinase 3): 9.0% of control activity at 10.00uM
- YES1 (YES proto-oncogene 1, Src family tyrosine kinase): 9.0% of control activity at 10.00uM
